# complement activation, classical pathway

Organism: Danio rerio
Source: Gene Ontology annotations
Aspect: biological process
Evidence codes: IBA biological aspect of ancestor; IDA direct assay

Any process involved in the activation of any of the steps of the classical pathway of the complement cascade which allows for the direct killing of microbes, the disposal of immune complexes, and the regulation of other immune processes.

Genes annotated directly (2):
- si:ch211-180a12.2 (si:ch211-180a12.2): involved in, IBA
- c1qc (complement C1q C chain): acts upstream of or within, IDA PMID:20615881

Identifier: GO:0006958
Synonyms: complement cascade, classical pathway
Parent terms: is a complement activation; part of humoral immune response mediated by circulating immunoglobulin
